Leukemia_Fu04_04genes
Homo sapiens, GeneSigDB

Table 2. Genes selected by our method on the leukemia microarray dataset

Tissue: Leukemia
Study organism: Human
Platform: affy_HuGeneFL
Source paper: PMID 15013775, Table21

Genes (4):
ARHGDIB, CST3, CXCL8, MPO
